# Autism Spectrum Disorder

Organism: Homo sapiens
Source: Enrichr library PhenGenI Association 2021
Set type: genes mapped to variants associated with a trait
Resource: https://www.ncbi.nlm.nih.gov/gap/phegeni

Genes (11):
C10orf95-AS1, CBFA2T3, CBLN1, CCR6, CTU2, DCLK2, GPR31, KLF8P1, RIC8B, RNF166, ZNF365
